Organism: Caenorhabditis elegans
Source: Alliance of Genome Resources curated wild-type expression

Genes expressed here (31):
- angl-1 (Endonuclease/exonuclease/phosphatase domain-containing protein): (Nematoda Life Stage, in situ reporter) PMID:28108553
- ceh-100 (Homeobox domain-containing protein): (L4 larva Ce, expression assay) PMID:32814896
- ceh-18 (Homeobox protein ceh-18;POU domain protein): (L4 larva Ce, in situ reporter) PMID:32814896
- ceh-20 (Homeobox protein ceh-20): (L4 larva Ce, expression assay) PMID:32814896
- ceh-21 (Homeobox protein ceh-21): (L4 larva Ce, in situ reporter) PMID:32814896
- ceh-30 (Homeobox protein ceh-30): (L4 larva Ce, in situ reporter) PMID:32814896
- ceh-38 (Homeobox protein ceh-38;One cut domain family member): (L4 larva Ce, in situ reporter) PMID:32814896
- ceh-39 (Homeobox protein ceh-39): (L4 larva Ce, in situ reporter) PMID:32814896
- ceh-41 (Homeobox domain-containing protein): (L4 larva Ce, in situ reporter) PMID:32814896
- ceh-44 (Homeobox protein cut-like ceh-44): (L4 larva Ce, expression assay) PMID:32814896
- ceh-48 (One cut domain family member): (L4 larva Ce, in situ reporter) PMID:32814896
- ceh-58 (Homeobox domain-containing protein): (L4 larva Ce, expression assay) PMID:32814896
- ceh-74 (Homeobox domain-containing protein): (L4 larva Ce, in situ reporter) PMID:32814896
- ceh-82 (Homeobox domain-containing protein): (L4 larva Ce, in situ reporter) PMID:32814896
- ceh-88 (Homeobox domain-containing protein): (L4 larva Ce, in situ reporter) PMID:32814896
- ceh-89 (Homeodomain-only protein): (L4 larva Ce, expression assay) PMID:32814896
- cho-1 (High-affinity choline transporter 1): (Nematoda Life Stage, in situ reporter) PMID:26705699
- dbl-1 (Protein dbl-1): (Nematoda Life Stage, in situ reporter) PMID:9847238
- egl-5 (Homeobox protein egl-5): (L4 larva Ce, in situ reporter) PMID:32814896; (Nematoda Life Stage, in situ reporter) PMID:35226663
- exc-7 (RRM domain-containing protein): (newly molted young adult hermaphrodite Ce, expression assay) PMID:32550450
- gnrr-6 (G-protein coupled receptors family 1 profile domain-containing protein): (Nematoda Life Stage, in situ reporter) PMID:32555288
- kal-1 (WAP-type 'four-disulfide core): (Nematoda Life Stage, in situ reporter) PMID:11874923; (Nematoda Life Stage, in situ reporter) PMID:11493519; 1 more
- lin-29 (C2H2-type domain-containing protein;Zinc finger transcription factor lin-29): (L4 larva Ce, expression assay) PMID:30599092; (adult Ce, expression assay) PMID:30599092
- lin-41 (Protein lin-41): (Nematoda Life Stage, expression assay) PMID:35622497
- unc-17 (Vesicular acetylcholine transporter unc-17): (Nematoda Life Stage, in situ reporter) PMID:26705699
- unc-3 (Transcription factor unc-3): (Nematoda Life Stage, in situ reporter) PMID:26705699
- unc-55 (Nuclear hormone receptor unc-55): (Nematoda Life Stage, in situ reporter) PMID:23376536
- unc-62 (Homeobox protein unc-62): (L4 larva Ce, in situ reporter) PMID:32814896
- unc-8 (Degenerin unc-8): (Nematoda Life Stage, in situ reporter) PMID:9010209; (Nematoda Life Stage, in situ reporter) PMID:33378642
- unc-9 (Innexin;Innexin unc-9): (Nematoda Life Stage, in situ reporter) PMID:19621339
- zfh-2 (Zinc Finger and Homeobox;Zinc finger homeobox protein 4;Zinc finger protein): (L4 larva Ce, expression assay) PMID:32814896

Structure: PDB
Neuron class of one motor neuron, process in dorsal cord, cell body in pre-anal ganglion.
Identifier: WBbt:0004385
Parent terms: is a motor neuron; is a preanal ganglion neuron
